Organism: Homo sapiens
Source: DisGeNET, all sources
Class: Sign or Symptom

Score below 0.1, mostly text-mined (6):
CAT, CRP, DNAH5, PCBD1, DNAI1, DNAAF3

Disease: Acute cough
UMLS: C0742857
